Organism: Candida albicans SC5314
Source: Gene Ontology annotations
Aspect: molecular function
Evidence codes: IEA electronic annotation

Genes annotated directly (1):
- FAA4: enables, IEA

GO term: oleoyl-CoA ligase activity
Catalysis of the reaction: ATP + oleic acid + CoA = AMP + diphosphate + oleoyl-CoA.
Identifier: GO:0090434
Synonyms: oleoyl-CoA synthetase activity
Parent terms: is a long-chain fatty acid-CoA ligase activity
